# negative regulation of adenylate cyclase-activating adrenergic receptor signaling pathway

Organism: Rattus norvegicus
Source: Gene Ontology annotations
Aspect: biological process
Evidence codes: IBA biological aspect of ancestor; IDA direct assay; IEA electronic annotation; ISO sequence orthology

Any process that stops, prevents, or reduces the frequency, rate or extent of an adenylate cyclase-activating adrenergic receptor protein signaling pathway activity. An adrenergic receptor signaling pathway is the series of molecular signals generated as a consequence of an adrenergic receptor binding to one of its physiological ligands.

Genes annotated directly (5):
- Arrdc3 (arrestin domain containing 3): acts upstream of or within, ISO
- Crtc3 (CREB regulated transcription coactivator 3): acts upstream of or within, ISO | involved in, IBA
- Atp2b4 (ATPase plasma membrane Ca2+ transporting 4): involved in, IEA; ISO
- Pde4b (phosphodiesterase 4B): involved in, ISO
- Gnai2 (G protein subunit alpha i2): involved in, IDA PMID:12631586

Identifier: GO:0071878
Synonyms: negative regulation of adrenergic receptor signaling pathway; negative regulation of adrenergic receptor signalling pathway
Parent terms: is a negative regulation of adenylate cyclase-activating G protein-coupled receptor signaling pathway
Regulates: negatively regulates adenylate cyclase-activating adrenergic receptor signaling pathway
